congestive heart failure
Caenorhabditis elegans, Alliance of Genome Resources disease annotations

A heart disease that is characterized by any structural or functional cardiac disorder that impairs the ability of the heart to fill with or pump a sufficient amount of blood throughout the body.

Identifier: DOID:6000
Synonyms: Cardiac Failure; CHF; congestive cardiac failure; congestive heart disease; Heart Decompensation; Heart Failure
Parent terms: is a heart disease
Child terms with annotated genes: cardiac arrest (10); Cor pulmonale (14); Ventricular Dysfunction (17); systolic heart failure (1); diastolic heart failure (1)
Evidence codes: IEA electronic annotation

Associated genes (172):
- acn-1: implicated via orthology, IEA based on Ace (Rno), Ace2 (Mmu) | marker via orthology, IEA based on ACE2 (Hsa), Ace (Rno)
- acr-8: marker via orthology, IEA based on Chrna4 (Rno)
- adm-4: marker via orthology, IEA based on Adam17 (Rno)
- ador-1: implicated via orthology, IEA based on ADORA1 (Hsa)
- ampd-1: implicated via orthology, IEA based on AMPD1 (Hsa)
- arr-1: implicated via orthology, IEA based on Arrb1 (Rno)
- asic-1: marker via orthology, IEA based on Scnn1b (Rno), Scnn1g (Rno)
- asic-2: marker via orthology, IEA based on Scnn1b (Rno), Scnn1g (Rno)
- asp-1: marker via orthology, IEA based on REN (Hsa)
- asp-12 (Peptidase A1 domain-containing protein): marker via orthology, IEA based on REN (Hsa)
- asp-15: marker via orthology, IEA based on REN (Hsa)
- asp-16: marker via orthology, IEA based on REN (Hsa)
- asp-17: marker via orthology, IEA based on REN (Hsa)
- asp-18: marker via orthology, IEA based on REN (Hsa)
- asp-3: marker via orthology, IEA based on REN (Hsa)
- asp-4: marker via orthology, IEA based on REN (Hsa)
- asp-5: marker via orthology, IEA based on REN (Hsa)
- asp-7 (Peptidase A1 domain-containing protein): marker via orthology, IEA based on REN (Hsa)
- bec-1: marker via orthology, IEA based on Becn1 (Rno)
- bir-1: marker via orthology, IEA based on Birc5 (Rno)
- bir-2: marker via orthology, IEA based on Birc5 (Rno)
- cat-2: marker via orthology, IEA based on Th (Rno)
- cat-4: marker via orthology, IEA based on Gch1 (Rno)
- cbp-1 (Protein cbp-1): implicated via orthology, IEA based on EP300 (Hsa)
- cdk-9: marker via orthology, IEA based on CDK9 (Hsa)
- ced-3: marker via orthology, IEA based on Casp3 (Rno)
- ced-9: marker via orthology, IEA based on Bcl2 (Rno)
- chil-11 (GH18 domain-containing protein): marker via orthology, IEA based on CHI3L1 (Hsa)
- chil-13: marker via orthology, IEA based on CHI3L1 (Hsa)
- chil-15: marker via orthology, IEA based on CHI3L1 (Hsa)
- chil-17: marker via orthology, IEA based on CHI3L1 (Hsa)
- chil-18: marker via orthology, IEA based on CHI3L1 (Hsa)
- chil-2: marker via orthology, IEA based on CHI3L1 (Hsa)
- chil-23: marker via orthology, IEA based on CHI3L1 (Hsa)
- chil-24: marker via orthology, IEA based on CHI3L1 (Hsa)
- chil-8: marker via orthology, IEA based on CHI3L1 (Hsa)
- chk-2: marker via orthology, IEA based on CHEK2 (Hsa)
- chkr-2: marker via orthology, IEA based on CHEK2 (Hsa)
- cht-1 (putative endochitinase): marker via orthology, IEA based on CHI3L1 (Hsa)
- cpi-1: marker via orthology, IEA based on CST3 (Hsa)
- cpi-2: marker via orthology, IEA based on CST3 (Hsa)
- cps-6: marker via orthology, IEA based on Endog (Rno)
- cri-2: marker via orthology, IEA based on Timp1 (Rno), Timp2 (Rno), Timp4 (Rno)
- crt-1: implicated via orthology, IEA based on Calr (Mmu)
- csp-1: marker via orthology, IEA based on CASP1 (Hsa)
- csp-2: marker via orthology, IEA based on CASP1 (Hsa)
- csq-1: marker via orthology, IEA based on Casq2 (Rno)
- ctl-1: marker via orthology, IEA based on CAT (Hsa)
- ctl-2 (Peroxisomal catalase 1): marker via orthology, IEA based on CAT (Hsa)
- ctl-3: marker via orthology, IEA based on CAT (Hsa)
- cts-1 (putative citrate synthase, mitochondrial): implicated via orthology, IEA based on Cs (Rno)
- daf-16: marker via orthology, IEA based on FOXO1 (Hsa)
- daf-7: marker via orthology, IEA based on Mstn (Rno)
- dct-1: implicated via orthology, IEA based on Bnip3 (Rno)
- ddr-2: marker via orthology, IEA based on Ddr1 (Rno)
- deg-1: marker via orthology, IEA based on Scnn1b (Rno), Scnn1g (Rno)
- del-1: marker via orthology, IEA based on Scnn1b (Rno), Scnn1g (Rno)
- del-4: marker via orthology, IEA based on Scnn1b (Rno), Scnn1g (Rno)
- dlc-1: marker via orthology, IEA based on Dynll1 (Rno)
- dyc-1: marker via orthology, IEA based on Nos1ap (Rno)
- dys-1: implicated via orthology, IEA based on Dmd (Rno)
- eat-3: marker via orthology, IEA based on OPA1 (Hsa), Opa1 (Rno)
- egl-19: implicated via orthology, IEA based on CACNA1C (Hsa)
- egl-30: implicated via orthology, IEA based on GNAQ (Hsa), Gnaq (Mmu); IEA based on GNAQ (Hsa)
- epac-1: marker via orthology, IEA based on RAPGEF3 (Hsa)
- eya-1: implicated via orthology, IEA based on EYA4 (Hsa)
- F26E4.7: marker via orthology, IEA based on POSTN (Hsa) | implicated via orthology, IEA based on Postn (Rno)
- F46A8.3: marker via orthology, IEA based on Lgals3 (Rno)
- F49F1.11: marker via orthology, IEA based on Lgals3 (Rno)
- fat-3: marker via orthology, IEA based on Fads1 (Rno), Fads2 (Rno) | implicated via orthology, IEA based on Fads2 (Rno)
- fat-4: implicated via orthology, IEA based on Fads2 (Rno) | marker via orthology, IEA based on Fads1 (Rno), Fads2 (Rno)
- fdgt-1: marker via orthology, IEA based on SLC2A4 (Hsa)
- fkb-2: marker via orthology, IEA based on Fkbp1b (Rno)
- fkh-7: marker via orthology, IEA based on FOXP1 (Hsa), FOXP4 (Hsa)
- ftn-1: marker via orthology, IEA based on Fth1 (Rno)
- ftn-2: marker via orthology, IEA based on Fth1 (Rno)
- gar-3: marker via orthology, IEA based on Chrm4 (Rno)
- gpb-1: implicated via orthology, IEA based on GNB1 (Hsa)
- grk-1: marker via orthology, IEA based on GRK5 (Hsa) | implicated via orthology, IEA based on Grk1 (Rno)
- grk-2: marker via orthology, IEA based on GRK3 (Hsa); IEA based on GRK2 (Hsa), Grk2 (Rno)
- gsp-2: marker via orthology, IEA based on Ppp1cc (Rno)
- hif-1: marker via orthology, IEA based on Hif1a (Rno)
- him-1: implicated via orthology, IEA based on SMC1A (Hsa)
- hlh-1: implicated via orthology, IEA based on Myod1 (Rno)
- hmg-1.2 (High mobility group protein 1.2): implicated via orthology, IEA based on Hmgb1 (Rno) | marker via orthology, IEA based on HMGB1 (Hsa)
- hsf-1: marker via orthology, IEA based on Hsf1 (Rno)
- irx-1 (Putative iroquois-class homeodomain protein irx-1): implicated via orthology, IEA based on Irx1 (Rno)
- K03B8.6 (uncharacterized protein): marker via orthology, IEA based on MMP9 (Hsa), Mmp9 (Rno) | implicated via orthology, IEA based on Mmp9 (Rno)
- K08B4.7 (Cystatin): marker via orthology, IEA based on CST3 (Hsa)
- kin-1: implicated via orthology, IEA based on PRKACA (Hsa)
- lec-7 (putative galaptin lec-7): marker via orthology, IEA based on Lgals3 (Rno)
- lec-8: marker via orthology, IEA based on Lgals3 (Rno)
- let-23: marker via orthology, IEA based on Erbb2 (Rno), Erbb4 (Rno)
- let-363: marker via orthology, IEA based on MTOR (Hsa)
- let-92: marker via orthology, IEA based on PPP2CA (Hsa)
- mbk-1: implicated via orthology, IEA based on Dyrk1a (Rno)
- mdh-2: implicated via orthology, IEA based on Mdh2 (Rno)
- mec-10 (Degenerin mec-10): marker via orthology, IEA based on Scnn1b (Rno), Scnn1g (Rno)
- mec-4: marker via orthology, IEA based on Scnn1b (Rno), Scnn1g (Rno)
- mes-2: implicated via orthology, IEA based on EZH2 (Hsa)
- mlp-1 (Cysteine-rich protein 1): implicated via orthology, IEA based on Csrp3 (Mmu)
- mod-5: implicated via orthology, IEA based on SLC6A4 (Hsa)
- mtpn-1 (ANK_REP_REGION domain-containing protein): implicated via orthology, IEA based on Mtpn (Mmu)
- myo-1: marker via orthology, IEA based on Myh7 (Rno)
- myo-2: marker via orthology, IEA based on MYH6 (Hsa), Myh6 (Rno), Myh7 (Rno)
- myo-3: marker via orthology, IEA based on Myh6 (Rno), Myh7 (Rno)
- myo-5: marker via orthology, IEA based on MYH6 (Hsa), Myh6 (Rno), Myh7 (Rno)
- ncam-1: marker via orthology, IEA based on Ncam1 (Rno)
- ncx-1: marker via orthology, IEA based on Slc8a1 (Rno)
- ncx-2: marker via orthology, IEA based on Slc8a1 (Rno)
- ndk-1: marker via orthology, IEA based on NME2 (Hsa)
- nep-1: marker via orthology, IEA based on ECE1 (Hsa), Ece1 (Rno) | implicated via orthology, IEA based on Ece1 (Rno)
- nep-10: implicated via orthology, IEA based on Ece1 (Rno) | marker via orthology, IEA based on ECE1 (Hsa), Ece1 (Rno)
- nep-11: marker via orthology, IEA based on ECE1 (Hsa), Ece1 (Rno) | implicated via orthology, IEA based on Ece1 (Rno)
- nep-13: marker via orthology, IEA based on ECE1 (Hsa)
- nep-2: marker via orthology, IEA based on Mme (Rno)
- nep-23 (NEPrilysin metallopeptidase family): marker via orthology, IEA based on ECE1 (Hsa), Ece1 (Rno) | implicated via orthology, IEA based on Ece1 (Rno)
- nep-3: marker via orthology, IEA based on ECE1 (Hsa), Mme (Rno)
- nep-6: marker via orthology, IEA based on ECE1 (Hsa), Mme (Rno)
- nep-8: marker via orthology, IEA based on ECE1 (Hsa)
- nhx-2: implicated via orthology, IEA based on SLC9A1 (Hsa)
- nhx-6: implicated via orthology, IEA based on SLC9A1 (Hsa)
- nish-1: implicated via orthology, IEA based on NISCH (Hsa)
- npr-24: marker via orthology, IEA based on Oprk1 (Rno)
- oct-1: marker via orthology, IEA based on Slc22a5 (Rno)
- oct-2 (Major facilitator superfamily (MFS) profile domain-containing protein): marker via orthology, IEA based on Slc22a5 (Rno)
- octr-1 (G-protein coupled receptors family 1 profile domain-containing protein): implicated via orthology, IEA based on ADRA2C (Hsa)
- ogt-1: marker via orthology, IEA based on Ogt (Rno)
- paf-1: marker via orthology, IEA based on PLA2G7 (Hsa)
- paf-2: marker via orthology, IEA based on PLA2G7 (Hsa)
- parp-1: implicated via orthology, IEA based on Parp1 (Rno)
- pkc-2: marker via orthology, IEA based on Prkca (Rno), Prkcb (Rno)
- plc-4: implicated via orthology, IEA based on Plcd1 (Rno)
- pld-1: marker via orthology, IEA based on Pld2 (Rno)
- rac-2: implicated via orthology, IEA based on Rac1 (Rno)
- rbm-5: marker via orthology, IEA based on Rbm10 (Rno)
- rig-5: marker via orthology, IEA based on NTM (Hsa)
- rsp-4: implicated via orthology, IEA based on SRSF2 (Hsa)
- sca-1: implicated via orthology, IEA based on Atp2a2 (Rno)
- ser-1: marker via orthology, IEA based on Htr2b (Rno) | implicated via orthology, IEA based on Htr2a (Rno)
- skn-1: marker via orthology, IEA based on Nfe2l2 (Rno)
- sknr-1: marker via orthology, IEA based on Nfe2l2 (Rno)
- sli-1: marker via orthology, IEA based on CBL (Hsa) | implicated via orthology, IEA based on CBL (Hsa)
- sod-2: implicated via orthology, IEA based on Sod2 (Mmu)
- sod-3: implicated via orthology, IEA based on Sod2 (Mmu)
- sox-2: implicated via orthology, IEA based on Sox2 (Rno)
- srp-2: marker via orthology, IEA based on Agt (Rno); IEA based on AGT (Hsa) | implicated via orthology, IEA based on AGT (Hsa)
- srp-6: marker via orthology, IEA based on AGT (Hsa); IEA based on Agt (Rno) | implicated via orthology, IEA based on AGT (Hsa)
- srp-7: marker via orthology, IEA based on AGT (Hsa); IEA based on Agt (Rno) | implicated via orthology, IEA based on AGT (Hsa)
- srp-8: implicated via orthology, IEA based on AGT (Hsa) | marker via orthology, IEA based on Agt (Rno); IEA based on AGT (Hsa)
- T09B4.8: implicated via orthology, IEA based on AGXT2 (Hsa)
- T22F7.1: marker via orthology, IEA based on Slc22a5 (Rno)
- timp-1: marker via orthology, IEA based on Timp2 (Rno)
- twk-21: marker via orthology, IEA based on Kcnk2 (Rno)
- twk-22: marker via orthology, IEA based on Kcnk2 (Rno)
- twk-26: marker via orthology, IEA based on Kcnk2 (Rno)
- twk-33: marker via orthology, IEA based on Kcnk2 (Rno)
- twk-34: marker via orthology, IEA based on Kcnk2 (Rno)
- twk-45: marker via orthology, IEA based on Kcnk2 (Rno)
- unc-105: marker via orthology, IEA based on Scnn1b (Rno), Scnn1g (Rno)
- unc-120: marker via orthology, IEA based on SRF (Hsa)
- unc-38 (Acetylcholine receptor subunit alpha-type unc-38): marker via orthology, IEA based on Chrna4 (Rno)
- unc-43 (Calcium/calmodulin-dependent protein kinase II association-domain domain-containing protein;Calcium/calmodulin-dependent protein kinase type II): implicated via orthology, IEA based on Camk2d (Rno)
- unc-54: marker via orthology, IEA based on MYH6 (Hsa), Myh6 (Rno), Myh7 (Rno)
- unc-63: marker via orthology, IEA based on Chrna4 (Rno)
- unc-68: implicated via orthology, IEA based on RYR1 (Hsa), Ryr2 (Rno)
- unc-8: marker via orthology, IEA based on Scnn1b (Rno), Scnn1g (Rno)
- Y52B11A.4: marker via orthology, IEA based on RRAD (Hsa)
- zmp-2: marker via orthology, IEA based on Mmp9 (Rno)
- zmp-3: marker via orthology, IEA based on Mmp9 (Rno)
- zmp-5: marker via orthology, IEA based on MMP2 (Hsa); IEA based on Mmp13 (Rno), Mmp14 (Rno), Mmp8 (Rno); IEA based on MMP2 (Hsa), MMP3 (Hsa), Mmp13 (Rno), Mmp2 (Rno) | implicated via orthology, IEA based on MMP1 (Hsa), Mmp1 (Rno)
- zmp-6: implicated via orthology, IEA based on Mmp1 (Rno) | marker via orthology, IEA based on Mmp13 (Rno), Mmp8 (Rno); IEA based on MMP3 (Hsa), Mmp13 (Rno)

Further genes annotated to more specific terms (28):
W10C8.5, acs-4, sup-9, cav-2, twk-20, mfb-1, acs-17, catp-7, sma-2, anmt-1, pat-3, egl-15, catp-5, F32B5.1, ZC434.8, fzo-1, cav-1, F46H5.3, itr-1, nhx-3, anmt-3, argk-1, catp-6, hsp-1, pyp-1,
unc-44, nhx-9, atg-7
